Disease: autosomal dominant tubulointerstitial kidney disease 1
Species: Homo sapiens
Database: Rat Genome Database disease ontology annotations
Description: An autosomal dominant tubulointerstitial kidney disease characterized by elevated serum uric acid (hyperuricemia) due to low fractional excretion of uric acid, defective urinary concentrating ability, 'bland' urinary sediment, and progression to end-stage renal failure that has material basis in heterozygous mutation in the gene encoding uromodulin on chromosome 16p12.
Identifier: DOID:0061122
Synonyms: ADMCKD2; ADTKD1; familial gout-kidney disease; familial gouty nephropathy; familial juvenile gouty nephropathy; Familial Juvenile Hyperuricemic Nephropathy 1
Parent terms: is a autosomal dominant tubulointerstitial kidney disease; is a gout; is a cystic kidney disease
Evidence codes: IAGP association of genotype and phenotype

Genes annotated directly (1):
- UMOD (uromodulin): IAGP from ClinVar; IAGP from OMIM; IAGP from ClinVar PMID:12471200; 9 more
